Curated Gene Ontology annotations of one organism
Evidence codes: EXP inferred from experiment

extracellular region (cellular component, GO:0005576)
- P0DPT5 (U-scoloptoxin(15)-Sm2a): located in, EXP PMID:30554841

Organism: Scolopendra morsitans
